# TRAMP complex

Organism: Homo sapiens
Source: Gene Ontology annotations
Aspect: cellular component
Evidence codes: IBA biological aspect of ancestor; IDA direct assay; IEA electronic annotation; NAS non-traceable author statement

A multiprotein complex having distributive polyadenylation activity of a variety of RNA substrates including hypomodified and incorrectly folded tRNAs, pre-snRNAs, pre-snoRNAs, incorrectly spliced or processed pre-mRNAs, cryptic unstable transcripts (CUTs), pre-rRNAs and rRNA fragments released as part of rRNA processing. In S. cerevisiae, the complex consists of either Pap2 (also known as Trf4) or Trf5, Air1 or Air2, and Mtr4, and is involved in RNA 3'-end processing and in RNA surveillance and quality control.

Genes annotated directly (5):
- MTREX (Mtr4 exosome RNA helicase): part of, IDA PMID:21855801; NAS PMID:21855801; IBA; IEA
- TENT4A (terminal nucleotidyltransferase 4A): part of, NAS PMID:21855801; IBA
- TENT4B (terminal nucleotidyltransferase 4B): part of, IDA PMID:21855801; NAS PMID:21855801; IBA
- ZCCHC7 (zinc finger CCHC-type containing 7): part of, NAS PMID:21855801; IBA
- ZCCHC8 (zinc finger CCHC-type containing 8): part of, IDA PMID:21855801

Identifier: GO:0031499
Parent terms: is a nuclear protein-containing complex
